Gene set: PMC9733014-12935 2022 2820 MOESM1 ESM.pdf-5-DYRK2 DYRK2
Species: Homo sapiens
Database: Enrichr library Rummagene kinases
Study: PMC9733014
Set type: gene sets mined from supplementary tables of open-access papers
Resource: https://rummagene.com/

Genes (25):
- S100A10 (S100 calcium binding protein A10)
- SLC35B1 (solute carrier family 35 member B1)
- KIF5B (kinesin family member 5B)
- ENO2 (enolase 2)
- UBE2L3 (ubiquitin conjugating enzyme E2 L3)
- CYTH2 (cytohesin 2)
- BPGM (bisphosphoglycerate mutase)
- NCAPH2 (non-SMC condensin II complex subunit H2)
- LGALS3 (galectin 3)
- CLIP2 (CAP-Gly domain containing linker protein 2)
- SMOX (spermine oxidase)
- EFHC1 (EF-hand domain containing 1)
- ITGB8 (integrin subunit beta 8)
- LONP1 (lon peptidase 1, mitochondrial)
- ADRM1 (ADRM1 26S proteasome ubiquitin receptor)
- SNRPD2 (small nuclear ribonucleoprotein D2 polypeptide)
- CHEK2 (checkpoint kinase 2)
- UBE2L5 (ubiquitin conjugating enzyme E2 L5)
- GINS3 (GINS complex subunit 3)
- HAX1 (HCLS1 associated protein X-1)
- MMP11 (matrix metallopeptidase 11)
- ACOT8 (acyl-CoA thioesterase 8)
- SLC22A5 (solute carrier family 22 member 5)
- GSS (glutathione synthetase)
- PSMC4 (proteasome 26S subunit, ATPase 4)
